Organism: Homo sapiens
Source: Enrichr library Virus-Host PPI P-HIPSTer 2020
Set type: human proteins that interact, or are predicted to interact, with a virus or viral protein
Resource: http://phipster.org/

Genes (60):
- ABL1 (ABL proto-oncogene 1, non-receptor tyrosine kinase)
- AP2A1 (adaptor related protein complex 2 subunit alpha 1)
- APP (amyloid beta precursor protein)
- ARRB2 (arrestin beta 2)
- ATM (ATM serine/threonine kinase)
- BAG3 (BAG cochaperone 3)
- BRCA1 (BRCA1 DNA repair associated)
- CALM1 (calmodulin 1)
- CDK2 (cyclin dependent kinase 2)
- CHERP (calcium homeostasis endoplasmic reticulum protein)
- CTNNB1 (catenin beta 1)
- CUL3 (cullin 3)
- DST (dystonin)
- EP300 (EP300 lysine acetyltransferase)
- ESR1 (estrogen receptor 1)
- EZR (ezrin)
- FN1 (fibronectin 1)
- GRB2 (growth factor receptor bound protein 2)
- GRK2 (G protein-coupled receptor kinase 2)
- HSP90AA1 (heat shock protein 90 alpha family class A member 1)
- HSP90AB1 (heat shock protein 90 alpha family class B member 1)
- HSPA4 (heat shock protein family A (Hsp70) member 4)
- HSPA5 (heat shock protein family A (Hsp70) member 5)
- HSPA8 (heat shock protein family A (Hsp70) member 8)
- ITGA4 (integrin subunit alpha 4)
- MACF1 (microtubule actin crosslinking factor 1)
- MSN (moesin)
- PEX5 (peroxisomal biogenesis factor 5)
- PKM (pyruvate kinase M1/2)
- PSMD1 (proteasome 26S subunit, non-ATPase 1)
- PXN (paxillin)
- RAD23B (RAD23 nucleotide excision repair protein B)
- RB1 (RB transcriptional corepressor 1)
- RBL1 (RB transcriptional corepressor like 1)
- RBL2 (RB transcriptional corepressor like 2)
- RHOA (ras homolog family member A)
- RPL23A (ribosomal protein L23a)
- RPL35 (ribosomal protein L35)
- SFN (stratifin)
- SGTA (small glutamine rich tetratricopeptide repeat co-chaperone alpha)
- SRC (SRC proto-oncogene, non-receptor tyrosine kinase)
- STAT1 (signal transducer and activator of transcription 1)
- STAT3 (signal transducer and activator of transcription 3)
- STX11 (syntaxin 11)
- SUMO2 (small ubiquitin like modifier 2)
- TERF1 (telomeric repeat binding factor 1)
- TERF2 (telomeric repeat binding factor 2)
- TNNI1 (troponin I1, slow skeletal type)
- TNNI2 (troponin I2, fast skeletal type)
- TP53 (tumor protein p53)
- TRIM28 (tripartite motif containing 28)
- UBC (ubiquitin C)
- UBD (ubiquitin like modifier D)
- VCAM1 (vascular cell adhesion molecule 1)
- YWHAB (tyrosine 3-monooxygenase/tryptophan 5-monooxygenase activation protein beta)
- YWHAE (tyrosine 3-monooxygenase/tryptophan 5-monooxygenase activation protein epsilon)
- YWHAG (tyrosine 3-monooxygenase/tryptophan 5-monooxygenase activation protein gamma)
- YWHAH (tyrosine 3-monooxygenase/tryptophan 5-monooxygenase activation protein eta)
- YWHAQ (tyrosine 3-monooxygenase/tryptophan 5-monooxygenase activation protein theta)
- YWHAZ (tyrosine 3-monooxygenase/tryptophan 5-monooxygenase activation protein zeta)

Gene set: Lujo mammarenavirus large RNA-dependent RNA polymerase
